Organism: Homo sapiens
Source: Enrichr library PFOCR Pathways 2023
Set type: genes read from a pathway figure of a published paper
Resource: https://pfocr.wikipathways.org/

Genes (9):
JAK2, ELK1, FYN, RAC1, HRAS, CXCR4, VAV1, STAT3, CRK

Gene list: PMC2901320 F5
Study: PMC2901320
